# tRNA pseudouridine(38-40) synthase activity

Organism: Pseudomonas aeruginosa PAO1
Source: Gene Ontology annotations
Aspect: molecular function
Evidence codes: IEA electronic annotation

Catalysis of the reaction: uridine(38/39/40) in tRNA = pseudouridine(38/39/40) in tRNA. Modifies uridine(38), uridine(39) and/or uridine(40) in tRNA.

Genes annotated directly (1):
- truA (tRNA pseudouridine synthase A): enables, IEA

Identifier: GO:0160147
Synonyms: PSUI activity; tRNA pseudouridylate synthase
Parent terms: is a tRNA pseudouridine synthase activity
